Gene set: IM-95
Species: Homo sapiens
Database: Harmonizome dataset COSMIC Cell Line Gene CNV Profiles
Description: cell line derived from stomach (Cancer Cell Line Encyclopedia)
Set type: cell line
Association: gene-cell line associations by copy number variation of gene across cell lines
Measurement: copy number variation by microarray

Low copy number (6):
OR2T34, PSG6, OR2T11, OR2T10, PSG4, LOC284344
